Factor: DEK (DEK proto-oncogene) (part 1 of 2)
Species: Homo sapiens
Database: GTRD 20.06
Method: at least one ChIP-seq meta-cluster of the factor in the promoter, -1000 to +100 bp from the transcription start site

Bound genes (5199):
RHOF, ENSG00000260338, VEGFA, POLR3B, TRMT2A, AC135178.4, ENSG00000279901, TTC21A, UBR3, TLCD3A, ENTPD2, SNORA50C, ZNF843, NUF2, ZNF607, PDSS2, TBC1D15, ENSG00000259288, LINC00853, LURAP1L, UBC, SRSF2, MT-TV, MARCHF8, NDUFAF7,
RC3H1, H2AC11, H3C9P, CAMKMT, LYPLA2, FMNL3, MIPEPP3, GUSB, COX19, MINDY1, AL645939.4, RGMB, STAG1-DT, SNHG25, AL161668.1, ENSG00000260498, EEF1A1P23, DAG1, ADAMTSL5, ZNF35, BCCIP, ENSG00000272752, ENSG00000226864, BAZ2A, SFT2D2,
LINC01215, ENSG00000280129, PSMA3, EIF3B, WDR24, NTHL1, ZMYND8, ENSG00000233975, ACTN3, LINC02846, FHAD1, H2AC25, ENSG00000256861, AC245014.3, BACE1, DNAAF9, RETREG2, B3GALNT2, AC118658.1, RASSF1-AS1, HAPLN2, IQGAP3, NDUFS7, RSBN1, NDUFV1-DT,
ZNF629, NOC4L, SCN3B, ENSG00000235214, AL356310.1, KIAA0040, CEMP1, ENSG00000259943, ADPGK, ADGRF3, TNRC6C-AS1, ENSG00000237352, IGFBP3, PAXBP1, H1-4, COMTD1, SLC16A3, ELF3, RALGAPA1, TM4SF4, OLMALINC, ITGB8, ENSG00000237879, PAPPA, XPA,
GRIFIN, ADAM15, AC009093.6, HASPIN, SUGT1-DT, STX3, TYSND1, SMIM14, PRRG2, ZNF879, MGRN1, SHROOM3, USP2-AS1, ADAR, ENSG00000231188, RNU6ATAC32P, C1orf105, AL138899.1, STK17A, SPESP1, ARSK, ZC3H10, ADHFE1, CES2, ENSG00000251131,
TFDP2, PPP1R9B, POLR2F, ARID3B, SPHK1, POLR3E, MCFD2, STRA6, MIR153-1, ABCB9, SLIRP, ELOB, H3P9, FRA10AC1, CAPN2, SOCS3, WEE2-AS1, EFNB1, ENSG00000186854, SRSF4, EMG1-1, UNC119, ENSG00000124224, DDIT4-AS1, RAB11FIP2,
CHD9NB, FLYWCH1, ATL1, MED18, AC100778.1, RNA5SP158, AFG2A, ANKRD11, CTSB, GNAL, MYPN, AC008438.2, GNB5, SUMF2, LOC646012, BAG2, ENSG00000242073, AP004609.1, MROH7-TTC4, TPD52, AHCYL2, NCK1-DT, PRKAR2A-AS1, NSMF, COG4,
UBASH3B, ENSG00000219993, PHF1, METTL17, EML1, AC010327.5, MT-ND4, MRGPRG-AS1, LINC01366, AC005519.1, DDX3X, DNAJB12, TUBGCP6, STEEP1, SLC33A1, IFRD1, TGM2, PKD1L2, EHD1, ZNF580, AMACR, GRN, EIF3A, PCBP1-AS1, ENSG00000248925,
PYROXD2, SNAP25-AS1, SLC4A1, ALKBH5, ENSG00000272459, INPP5K, PLXNB3, COMT, RBM4, BRICD5, FHL1, GPS2, MAP4K5, SMIM5, OLFM2, ZFPL1, ZNF524, CASP2, SMIM47, FRMD5, HYCC2, SNW1, MORC3, CFAP52, ENSG00000220347,
HRCT1, KIAA0825, CCNL2, ARMH1, TIMCC, HMBOX1, FAM50B, GTF3C3, ENSG00000253865, LYRM1, CHST2, GSDMD, UCHL5, MRPS34, HELZ, ZNF217, IL17RD, DDB1, SLC17A5, BCYRN1, TMEM259, LINC02615, CNTD1, RCOR3, APTR,
UBTF, CXorf58, TMEM190, ENSG00000250159, TMEM69, MAT2A, VPS41, ENSG00000158169, SNORD15A, PCIF1, KLHL27, DDX19A, BRAF, PBRM1, SSBP3, CHD2, GLI1, RALGDS, CIRSR, API5, NUBPL, WEE1, P4HTM, BIRC5, GPR6,
SUOX, NSMCE2, KMT2E, TIMM22, CP, USHBP1, MFNG, MSTO1, MBP, AC106037.3, NEK7, MYL6, APBA3, HSPA1L, EEF2K, AP1M2, DBF4, CCZ1P1, SH2D6, CMBL, HHATL, CHEK2, ENSG00000263237, TMEM198B, IGF1R,
GORAB, SOS1, CFAP54, MIR5197, MTMR9, DEPDC1B, TNFRSF21, GPATCH3, IL5, HMGXB4, MEN1, REXO2, TAP1, RAP2C-AS1, CNNM2, DDX1, FLII, SIX4, COL4A2, CT75, CRYGEP, RPS17, AL359397.1, LINC01409, BNIP2,
RPS6KB2, CCDC86, EVPLL, TMEM51-AS1, SZRD1, GOLGA7, WIZ, RNASEH2A, AP4E1, RNF11, AC246785.3, ENSG00000256028, CD72, ENSG00000259564, PRR5L, TMEM9, DHX30, GYS1, NOTCH2P1, DAAM1, CREBZF, INKA1, ENSG00000251151, RAP2C, ACADVL,
ENSG00000238290, HOXA9, ZNHIT3, ENSG00000216621, AL391069.3, TMEM65, RDH11, MIR6781, AC008914.1, TMEM53, POMT1, ENSG00000216519, ATG3, MCTP1, SLC6A6, MIR4664, RNU6-433P, TRAV40, JMJD7, PDCD6, RRN3, SERPINC1, NREP, RHBDL2, TRBV27,
TPD52L2, MAP4K3-DT, MRPL20, LARP1, MEX3C, LGR4, HYI, GPR39, NUP42, ARRDC3, NSMCE4A, RNU2-63P, CCAR2, CREB3L1, CLU, TNFAIP8, KPTN, COG8, SLC25A23, POLM, TSC22D1, CDK5, APH1A, ATG4D, ENSG00000167807,
CEP20, CNOT6, PLEKHJ1, ITLN2, C3orf38, GMPS, CCDC78, LDLRAD4, CRTC3, HTRA2, ATP5ME, ENSG00000279362, SH2D4A, MHENCR, WBP4, SIPA1L1, PLAC9, FAM168A, TSLIG3C, SNRPA1, LEKR1, THBS1, AC011815.1, TOR2A, AL121985.1,
LINC03033, ADAMTSL4, SYCE3, FNBP4, BMS1P4, RNF181, FAM177B, COMMD4, ENSG00000267986, ABHD14B, TMEM115, ENSG00000268790, DZANK1, EIF3H, AL136982.7, AC016257.1, MLH3, ESS2, PPP1R37, PPP1R8, AL357140.2, PRSS48, TMEM272, RUFY4, OSGEPL1,
NDUFB7, SECISBP2L, ARHGEF11, RORC, THADA, MYLK, UQCRFS1-DT, NUCB2, RPS2P46, AC123595.2, ANKRD17, NFKB2, TRIM46, HACD2, ENSG00000260735, MCTS2, LINC02458, CHCHD2, PGS1, MZF1, RNF207, GHDC, ENSG00000216523, DLEU2, IVNS1ABP,
LITAF, AC008686.1, ASPSCR1, TTC21B, ZNF473, ENSG00000262691, AC002456.1, WDR18, IER5, ANKFY1, LRCH3, BAALC, CEPT1, VHL, KPNA7, ENSG00000186369, RBBP7, PEX5, SLC1A5, SPRING1, SIX5, CCT5, SEPTIN7P13, SNRPD2, VWA8,
AL162591.2, PRCP, NDUFC2, PSMB6, MTCH2, ZNF408, PKN2, NDOR1, RNASE11, ENSG00000267552, EPHX3, DIO2, PKN3, AC092431.1, PPP6R1, ENSG00000267228, AC099508.1, ENSG00000273345, GPC5, FBXL19, PMAIP1, ATP5MJ, ZBTB38, LOC101927588, SLC38A2,
SLC24A1, OTUD3, TBC1D23, KNL1, SNORD46, AC010997.3, KCTD9, POLA2, SERF2, CDC14B, ENSG00000250115, HEMK1, HSPB8, ZNF778-DT, PRKAA1, KHK, PPP1R18, S100A14, GEMIN5, STX18, SMAD5, FEM1A, GPSM3, ACTL6A, CES3,
CES5A, APOOL, MIR4727, ATXN7L2, VTRNA1-1, FAAP100, CPSF1, AC010325.2, NPPB, ZNF181, PPP2R5B, ITGB5, GLRA1, SET, TMEM221, LINC02028, CTBP2, AL365295.1, HMGA1, PRELID3A, MEF2A, MARCHF9, UTP25, CNBP, ZNF213,
ENSG00000258539, SGK1, IGFLR1, IFT56, KAT7, ENSG00000225511, TNFSF4, IMPDH1, PSMA5, SCRN3, MINCR, ZNF277, COA6-AS1, RNASEK-C17orf49, PTPN1, SCAND3, RIF1, RHOT2, LOC105370047, ENSG00000247570, ASXL2, CA11, DUT, SYMPK, SAP30-DT,
DCAF13, CHLSN, BAIAP3, RFC1, AGBL5, CHSY1, ENSG00000270435, ZFP36L2, RN7SL472P, ADORA2A, SNAI1, BEND6, ARL6IP1, TMEM201, AC114803.1, NDUFC1, MOB3B, RASGRF1, CAPRIN2, CPEB3, MIR191, ACTMAP, ENSG00000280890, MUS81, ZNF227,
PCNX1, ABRAXAS2, MIR4710, FAM193B, TAX1BP1-AS1, AOPEP, RPS14, SEC13, DBP, C2orf42, CCDC88B, WDR89, CSTF3-DT, RAD23B, MRPL55, FBXW2, RNU6-45P, SLC38A10, NAA20, AL583722.2, ENSG00000256966, ASPHD1, PPP4C, RFX3, CALD1,
KCNIP2, DPY30, AP003064.1, MRPL41, ZNF341-AS1, H4C12, MPZL1, PCNX3, AL021937.4, DEPDC7, MTF1, SLC25A37, TRAPPC5, RPS21-DT, AL157888.1, PRPF3, C12orf43, SLC2A1, ESRP2, BRMS1L, ITGB7, EMSY-DT, MICB, RPUSD2, HOOK2,
ERP44, TBC1D25, RP9P, SFR1, RNU6-2, ENSG00000253603, TMEM258, HMGCR, MIOX, NMT1, CLUHP3, CAMKK1, PDZD2, MKNK1, AC133550.2, ENSG00000237864, ENSG00000229498, PTGES3, EGLN3, TTC39C, ENSG00000283189, HOXA13, FANCI, RSRP1, FANCD2,
CIDEB, LOC101929270, MAN1C1, MT-TW, PQBP1, RHOBTB2, KDSR, TAMM41, TNNT2, PDK2, ZMAT5, SEPTIN9, ENSG00000272894, VLDLR-AS1, FTSJ3, RPL29, ENSG00000278050, SLC25A28, NSL1, FBXO42, ENSG00000251161, ENSG00000228933, KANSL1-AS1, TMPRSS9, AL137856.1,
LINC01849, STRN4, AC135050.5, PTPA, OSBPL8, AC007663.3, AP001596.1, TTC4, INVS, HDGF, RNU7-27P, GDE1, DGAT2-DT, PCSK9, SMAGP, GANAB, ENSG00000213204, ARHGAP42-AS1, CDC42SE2, TSPEAR-AS1, RLF, MIR3646, MAFK, PALS1, MARCHF4,
AC068189.1, JTB, SREBF2, CA2, DYNLL1, SEC16A, MDK, YLPM1, SLC37A4, BSDC1, NQO2, ZCCHC4, TMEM68, ARF3, REV1, LINC01010, LMAN2L, TRIP6, PDE4D, MANCR, GPR137, MRPS31, SEC22B, AC004241.4, ENSG00000267618,
RPL5, SEC31B, MRPS25, MRPS14, CHIT1, SNRPE, KRT16, BCAN-AS2, SLC25A3, LAMTOR5-AS1, KIF26A, ETNK1, PKM, AC022509.4, CDCA4, SNORD104, SNRPF-DT, ING4, DNAJC2, ANKRD46, NUP153, UBE2B, MRPL3, SURF6, TEX26-AS2,
PINX1, CHD3, NGEF, ENSG00000255641, ADAM11, MRPL44, ENSG00000245322, COA3, ATP6V0A1, C19orf53, ZBTB26, TIMM17B, TOP2A, LOC105372988, CCDC107, ENSG00000215067, SMS, SMIM7, ERVK3-1, LINC02716, CLTB, EMG1, BBS1, ENSG00000277511, KAZALD1,
ARSG, ENSG00000204860, SACM1L, CFL2, ARHGAP45, AC008667.3, UBXN11, LOX, UNC45A, CHILL1, ZNF229, MARCHF6-DT, LRRC59, TMEM134, DSN1, ARL4D, CAV1, NRG4, NHP2, ENSG00000255234, CGAS, ZP3, MFAP3, TMED4, ABHD14A-ACY1,
GHRLOS, GLT8D1, UEVLD, TTLL11, NFX1, ENSG00000261067, NEIL1, BSCL2, KBTBD6-DT, FZR1, TAP2, EIF2B3, CFAP20, CASP8, MYO9B, EIF4EBP2, ZNF143, DHRS13, MTMR9LP, RNF220, CCDC163, LHFPL2, ENSG00000248235, SLC4A1AP, HECTD3,
AC099681.2, RIC8A, CDH23, PRKCI, MIR6821, AC015813.1, ENSG00000251537, KCNIP2-AS1, SNTB2, ENSG00000225969, FUS, MIR4672, FLNA, SRSF9, RSBN1L, B4GALT1, RN7SL353P, SECISBP2, SLC30A5, ENSG00000232202, DCUN1D3, GDPD5, TMEM132A, NPR1, CGGBP1,
ISL2, HEMK2, TYW5, APOL2, NNMT, NECAB3, ADRM1, SPAST, TBL2, MROH7, CPNE8, FXR1, USP43, EIF3D, AC106028.2, ITGA3, KPNB1, NLRX1, RPL21P25, LMAN2, FAF2, MCF2L, ANKRD2, ESPL1, CMPK1,
TPGS1, AC022706.1, F11R, ZCWPW1, ENSG00000228393, TM4SF19-AS1, CCN3, LOC124909376, TATDN3, ZNF706, TTC23, ENSG00000214106, TBX6, SBNO1, ABLIM1, PSMG2, TLL2, ENSG00000255104, MBTPS1, RAD52, IGFBP6, MPRIP, PDCL, BAP1, AL360182.2,
ZSCAN31, HNRNPLL, MPHOSPH10, HOXC-AS1, SAP30, HOXA11-AS, RPL12, SLC48A1, ZFYVE27, LSM10, RN7SL653P, ATP6V0D1, APIP, TLE2, ILF2, AC004825.2, ENSG00000272677, AC023300.1, AL355075.4, C10orf88, COA6, COASY, AC073957.1, ESCO1, ACY1,
ID2-AS1, ENSG00000275645, AC027045.2, ZNF587B, AC145285.3, LCN2, CEP76, RAPGEF3, POLR2C, CSAD, TUBGCP3, NFE2L2, MIR4500HG, ANGEL2, LYSMD1, SLC25A32, ARHGAP1, SLC35E1, MCEE, ZNF786, STAG1, AL592164.1, FOXC1, ENSG00000228265, ZNF271P,
PIAS3, MGAT1, MIR3185, ZFAND5, TTI1, CHRAC1, DNAJB4, FRS3, ATRAID, SCAMP3, TFRC, CCDC85A, SNAP91, MRPL16, FEM1B, DPP7, ZNFX1, KIF14, TMF1, WWTR1, NEDD4, CDK20, LINC00662, PDCD7, UQCRQ,
BMF, HSF1, CCDC117, HOXC5, SDHA, ALAD, LTBP4, CABP1, MIR193BHG, ENSG00000256206, GADL1, SKIC2, ZMYND10, RASSF1, SLC37A3, GRIN2C, DUSP8, ZNF233, RNF20, ETAA1, POMT2, LOC100506405, MOB3A, C6orf89, VPS9D1,
ZNF268, MYORG, BEND3, EME2, CDK5RAP1, ALG3, PAIP2, IGLV1-47, PURB, MIR4470, B3GALT6, USP22, FLNB, SRSF7, CTNND1, PSTK, ZNF3, SFRP4, TMEM62, DYRK4, WDR54, SRGAP3, CDK2AP2, ATAD5, CLPB,
LLPH-DT, EWSAT1, RAD51C, RPP25L, DCTN1, RPL28, SUGT1, ZNF687, PIN4, SLC1A3, ALDH3A2, AC139149.1, MAN1A1, DCDC2B, HEXB, POLR2K, HUS1, PAK1, SANBR, TTC39A, AC005972.3, ENSG00000235237, TAOK1, C1orf226, PUS10,
CLASP2, CIC, XXYLT1, ENSG00000254610, ENSG00000238058, EIF4H, FERMT2, DNMT1, SRSF6, C19orf12, TRIM7, KRT17, SPTAN1, VPS18, GEMIN8, PARGP1, ENSG00000275406, FOXA3, PCID2, LOC124900430, KIAA0319, ENSG00000100101, AC133919.2, DDX10, ZNF594,
FKTN, ATP6V1B1-AS1, UBE2V1, SMG7-AS1, TAF1B, NUDT19, JAK2, CSTF3, ENSG00000279063, FBXO45, ARPP19, ENSG00000205534, TUFM, KIAA1586, ENSG00000272410, PHF19, GDF9, EXD3, PIK3R2, CDH24, CLDN16, GLI2, HDDC3, EPRS1, VAMP8,
ORMDL1, SPEF1, PPFIA3, ENSG00000233825, SPECC1, RPLP0P10, NEK2, KIFC2, ENSG00000228903, KRTCAP2, PTPRN, C1orf35, RSF1, TWF1, RALBP1, TTC13, GLE1, AGFG2, LINC01730, IL17RB, MDM2, MYL5, PIGBOS1, IL34, PDXDC2P,
PRRC2C, AC103925.1, POC1A, ENSG00000253549, ENSG00000259228, AC074286.1, NOP2, PAM16, TIA1, ENSG00000248993, ENSG00000260899, NUMA1, ZBTB17, TEX264, CHRNA7, XRN1, COL9A3, REXO4, PLA2G4E-AS1, RUBCN, PIK3C2A, PPIA, PLEKHG4, ENSG00000246334, SYTL2,
ENSG00000256377, ENSG00000278905, UQCC1, PPP4R3B, DNAJC9-AS1, MED19, GMDS, DOCK5, ENSG00000225138, ZBTB40, MRPS35, ZBTB11, LINC02593, SOX2-OT, ENSG00000272259, AC087190.2, AL359636.1, RARS1, ST6GALNAC6, TOR1B, PI4KB, CDCA2, ENSG00000180071, FBXO22, ENSG00000164053,
ENSG00000283352, PDE4C, ARV1, ENSG00000278952, DNAJC27, ENSG00000281311, POLR1G, PSMD3, OSBPL5, ENSG00000260608, HAGHL, MRPL20-AS1, CEP250, SLFN12, VPS25, LRRC37B, COBLL1, TJP1, KDM3B, UPF1, TSLIG3B, ENSG00000279840, ZNF740, ANLN, ENSG00000259641,
G6PD, JADE1, SKOR1, SLC27A5, TMEM121, VRK3, COX6B1, URGCP, ENSG00000247735, PSMA1, ABCA4, RMRP, PSMA2P3, MYO5B, PIR, MED25, DHRS7, GUF1, BRD2, SARS2, CAPRIN1, TFCP2, CDK5RAP3, LINC01426, RO60,
ENSG00000272734, LIG4, ARMC7, H2BC10, CCNB3, LINC00886, USP39, AC027644.3, PIGZ, ENSG00000272663, ENSG00000244036, AKAP17A, ENSG00000239969, RNU4-73P, ZNF24, COX7C, COIL, DENND3, ENSG00000267059, ZGPAT, DENND4B, LOC124904917, TEX53, RFK, FREY1,
CYP20A1, COQ8B, KCNK1, POT1, SMG8, SMAD6, TSPAN10, VPS37A, LPP-AS2, PRPF40B, ABHD13, AL049597.2, NAXE, AC012456.2, SNAP47, IER3, ENSG00000231207, AC010654.1, ANKRD33B, ZFAND2B, PDLIM2, IER2, VCPKMT, SLC14A2, BKGD,
TLDC2, CASC11, SWAP70, TMEM232, TMCC2, LINC00680, DDX51, RTEL1-TNFRSF6B, CXXC1, SCAMP5, ENSG00000260170, AC093424.1, DHX37, CEP120, AC092944.1, ASF1A, NCOR2, ZNF254, BCAT2, PTK6, SH3BP2, HPX, PTK2B, AC010761.5, RSL24D1,
ENSG00000255267, SIK2, LINC01315, NCOA7, SDF4, TTLL3, C1RL, C10orf95-AS1, PRICKLE3, ZNF184, STX8, TXNDC15, PYCR1, B4GALT1-AS1, NIPBL, CARD9, FOXP2, WDR11, PPP4R3B-DT, TGIF1, ZCCHC8, FAM8A1, EPHX1, LINC01562, GPSM2,
SUPT7L, KIAA2013, KCTD13, TUBB3, GFM1, RPS5P5, AQR, ENSG00000255508, SWT1, AC108134.2, ENSG00000250264, EIF3J, CNIH2, CALR3, AC010883.1, RTTN, HIP1R, CRYL1, TRMU, KYAT1, ALDH1A2, SEMA5B, OSBP2, ENSG00000254929, KIF4A,
TJAP1, PPCDC, MAN2C1, SPRYD7, TBC1D13, SLC12A1, CLDN4, XDH, DHX15, MIR4505, HEBP1, AC068385.1, TPK1, UBAC2-AS1, AGPAT1, ENSG00000278334, SNORD3J, SLC7A6, C16orf46, ARID2, LLGL2, FGF18, LINC02749, AL358933.1, ALYREF,
LINC01547, ENSG00000267764, PSAPL1, AC013565.3, ADISSP, GADD45GIP1, DPH5-DT, ZC3H3, ENSG00000257718, ZNF609, ZFAS1, ATP6V1B2, DDHD1, GOLGA2, RN7SKP11, GID8, CALCOCO2, GLOD5, DGKZ, ENSG00000267001, ENSG00000271443, TFE3, RABGAP1L, RPL13P5, NQO2-AS1,
LARP7, ASAP2, MIR584, ENSG00000224358, AC090527.3, GSR, AL513314.1, QTRT1, TOP3B, DNAJC7, TMEM127, ENSG00000255517, DLG1-AS1, ENSG00000239828, IQGAP1, VRK2, CSF3R, PARP2, MEPCE, RINT1, TTLL1, PRRT3-AS1, EPHB4, RASAL2, NKILA,
PIK3CA, RRP9, SLC5A6, BRD3, FPGS, MGA, DLK2, ENSG00000226200, SLC50A1, ZER1, CIMIP5, AC008572.1, SCRIB, SPINK4, AC010542.2, CRTC3-AS1, RAD9B, ELL, CHMP6, PIP5KL1, SMIM10L2B, MT2A, TSC22D3, TMEM82, ABCC3,
TFB2M, CDC42EP2, ALKBH1, AQP5-AS1, MRPS7, RLIG1, STMN1, CDKL1, TRIM33, RETREG1, BIRC3, NCK1, ENSG00000271495, STK10, GEMIN2, STX16, FEN1, EYA3, SHC2, DEXI, MED4, REPIN1, GRK6, FOXN2, SNORD12C,
FAM222A, MEST, RBM14, GOLGA5, EPCIP-AS1, ATG101, TOGARAM2, AL445490.1, DHX34, SARS1, TPD52L1, HCP5, KCNQ1, ABHD16A, ZCCHC7, UTP3, NT5DC1, RFFL, ZBTB35, TMC7, RTF1, CDV3, TMEM14B-DT, RBBP5, FADS1,
PIM2, ENSG00000260430, MYB, TVP23B, MIR9-3HG, POLR2J4, SNRPD1, HERPUD2, HIF1AN, RNA5SP60, BRPF1, PRDX6, GSN, DHX8, LINC02209, TMEM38A, MATCAP2, ACADM, FAN1, LOC100506474, CZIB-DT, CPSF4, FXN, GEMIN6, PTGR1,
GARS1, ZNF785, ABCB6, ALDH1L1, POLR2H, CAPZB, SPIRE2, DCDC1, AL161640.1, AGBL2, PKP4, DNAJC24, ZNF391, ARL8B, ULK1, FBF1, REG4, TRIM69, DLG4, PPM1H, UXT-AS1, TMEM167A, TNK2, ENSG00000245059, PSPC1,
PDXDC2P-NPIPB14P, PLEKHM1P1, MTHFD2L, LZTS2, SOX6, CT62, TAS1R3, RN7SL738P, CHERP, DDX59-AS1, INSL6, METTL2B, GRK2, ENSG00000253330, USP1, AC100835.1, LINC00941, EMC2, SLX9, LINC01990, KRTAP5-14P, HSD3B7, RTL8A, KLK10, NUP107,
EVI5, MS4A6E, MMP24OS, ZNF189, ATP6V0E1, MESD, RAB3IL1, AGFG1, ATP6V1G2-DDX39B, MAPK14, RPPH1, LRRC37A3, CPXM1, RPP14, NOL9, BIN1, ANKRD18B, SETD9, PXYLP1, SLC25A24, IPO9, CCDC97, CLCN2, ABHD11, MRPS23,
SLC11A2, GTF3C6, HSCB, NDUFS2, AC005736.2, CATSPERG, KLHDC9, GIN1, FLJ33534, LOC100996437, ATXN2L, TLCD3B, LINC00570, C10orf90, CCDC177, ITPRIP, PSORS1C1, TSC22D4, STARD9, LIN54, CCDC90B, DMAC2L, CGRRF1, TMEM120A, AC011374.1,
TRAV13-2, RNPEP, RNF212, IGBP1, DUT-AS1, AL451042.1, PIGT, ENSG00000225727, HINT3, CEBPZOS, NLE1, RNGTT, DYSF, NDC1, POM121C, MARCHF2, HSD17B10, HSPBAP1, RNA5SP146, LOC101929566, ABCA3, ADAM28, ECE2, EPHB1, SLC61A1,
DHODH, HTR7P1, LZIC, KIF20A, SACK1A, SH3TC2-DT, USP28, RAB33B, ARL2-SNX15, EXOC7, RNF216, BTK, BCL9L, TNFRSF8, FIRRM, STAT1, SNX29, TCTA, LINC02742, ABLIM2, EHD2, ATP6V0D1-DT, LOC102723971, FAU, NDEL1,
TXLNG, ENSG00000273961, SLC22A5, SLC35B2, RNASE4, NUTF2, RIOK1, UQCR11, CNBD2, MAPK1IP1L, INTS5, DHRS3, HNRNPH3, DAGLA, KLRK1, ST20, AC004233.2, AC103808.1, ENSG00000273015, ZNF395, TMEM51, FKBP10, ARID1B, NKAIN1, MRPL39,
RBM34, SNRNP48, SEMA3D, ENKD1, MYCBP2, DPM3, BAK1, ETS2, GPATCH8, COLGALT1, ASPH, RBM5, FAM220A, RNU5B-1, LAMP1, ACTR6, MRPS27, CCNA2, STIM1, PNPT1, DTX4, VPS33A, PRMT1, SLC25A42, FOSL2,
P4HA2, ANAPC5, BRIX1, ENSG00000259474, AL359232.1, Z82214.1, ENSG00000250600, RPAIN, URB1, SLFN5, FBXO44, RFC4, MCRIP2, NDUFB3, RBM45, PCNX4, LOC101927468, TSHZ1, H1-9P, DMTN, S100A2, WDR82, DDX39B-AS1, RN7SL382P, HDAC5,
CPED1, INSR, ENSG00000260650, KRT7, EIF4E3, UBE4B, PHF20, C17orf75, EIF2B1, WIPI2, MNMIP1, ENSG00000238221, CNOT8, LOC100507250, CSGALNACT2-DT, ZNF613, CDK18, OGT, TRABD2B, AHNAK, OSBPL3, NR1H3, MAFA, DHCR7-DT, FAM89B,
SERPINF1, GIPC1, ENSG00000272693, MYH9, EPS8, PITPNM1, DR1, AC034102.6, PYGB, ARFIP1, ARIH2, EPHB3, KBTBD4, REXO5, ENSG00000226419, ARG2, SERPINB8, SLC12A9, AMDHD2, CRCP, ALDH1A3-AS1, CHD8, C2orf15, MUC1, WDR6,
OGFOD2, KAT8, LINC01270, MIR5700, HLX-AS1, PRPSAP1, SNUPN, MIR5696, DHX16, PLA2G4C, SUPT4H1, RBM39, ENSG00000259354, PGPEP1, PFKFB4, BOD1L1, ARL14EP, FRG1-DT, MIR4673, SEMA3C, LINC02980, MTF2, CSNK1E, FCHSD2, ZBTB37,
NSUN5, ENSG00000250362, EIF2D, DAXX, PPIAP68, NDUFB9, AC096745.2, PPP2CB, RBMS3-AS3, BBLN, MYRF, LEMD3, DALRD3, QARS1, ODAD1, IFI35, TMX2-CTNND1, AKAP1, GPAM, PCDHB10, DMKN, C1QTNF6, PHKA2, NUP210, BORA,
XPNPEP3, MRFAP1, USP30, CCNL1, METTL15, LINC02236, AAR2, ENSG00000224535, BECN1, MIR6068, HSD11B1L, MGAT5, KCTD14, MIR223HG, NDUFAF1, GNAI2, MET, ENSG00000237193, ENSG00000260173, TM7SF3, CDC25C, ENSG00000111671, DNTTIP1, TMX2, ATAD3A,
AHCYL1, PFKM, CEBPD, AIFM2, PAFAH2, FAM149B1, ATP6V0CP3, MIR4425, CCDC167, AC026191.1, ISY1-RAB43, EDEM2, ENSG00000259687, ESYT3, ISOC2, SNRPF, C9orf163, USP4, EVPL, PTK2, HSPA1A, RBMS2, APOBEC3B, CASTOR3P, RN7SKP175,
ZNF398, WDR75, LONP2, TXN2, ENSG00000198106, AC084398.2, ZNF205, ZNF621, CKB, ING5, MISO1, MIR99AHG, TMEM50B, TRIM41, NOP16, ENSG00000260669, ECD, MIR100HG, ID3, CRYBB2P1, TADA1, IFITM3, ZNF143-AS1, CNOT2, NKIRAS2,
ENSG00000238166, CPSF6, PEMT, LAMB3, DUSP10, ZNF576, AC074327.1, AMBRA1, NUDT22, ENSG00000120709, ZZEF1, PPARGC1B, DIDO1, TOB2, COA1, GORASP1, ENSG00000264070, GPR37L1, ENSG00000259522, ENSG00000283299, NKAP, RRS1-DT, SNORD45C, METTL18, INTS14,
UTP11, RAB30-DT, NIBAN2, DIP2B, NSA2, SNRPD3, INPP5B, DEF8, TAF9B, NMNAT1, C11orf68, LEMD2, SLC25A25, MBTPS2, PPP1R14B-AS1, WDR26, ENSG00000259242, CRLF2, THAP11, ENSG00000203804, MIR4783, DEPTOR, TSC1, HAUS4, EDAR,
HEATR5A, ATF3, GID4, ENSG00000254842, ENSG00000229291, ENSG00000144455, CCND3, SNX19, PDZD7, H3-3B, AMOTL2, KIFC3, XPNPEP1, LINC02724, AC026401.2, SEMA4C, ENSG00000224988, SYN2, TP53I11, MAD2L1BP, AC025766.1, ENSG00000253552, RUSC1, CCDC34, CDCA7L,
ARMC2, ABLIM3, RAB11FIP5, GDF15, ENSG00000237980, TCHP, DLG1, ZFX, MLXIPL, MIR7974, BIRC6, RHOBTB2-AS1, NARF-AS2, ENSG00000144785, CELF5, SYN3, HMCES, NACA, XPO1, SH3GLB1, GIMAP1, GAS7, NMRAL1, PCGF5, PITX1-AS1,
EXOG, ENSG00000240477, LAIR1, ANKRD54, DPP9, ENSG00000267147, ZNF862, MCAM, EIF2B4, TOMM22, ENSG00000259059, KRAS, TLR1, SULF2, ENSG00000233352, FAM114A2, ELP3, S100A11, FGD5-AS1, ASCC1, DRG2, LPIN3, PPP1R13L, TOMM5, XRCC4,
RNF114, NAP1L4, ITGAE, ATF7IP, TRIM47, VTI1A, H2AC17, AP000944.1, ST7-OT4, RPS13, FAM3C, NUTM1, FAM228B, ERMN, CDIP1, PTCD1, PCCB, PDHA1, MIR3142HG, TMEM203, CAMSAP1, CEP57, C8orf82, FUZ, LOC100130612,
FCHO1, RBFOX2, TYRO3, PHF12, ENSG00000228839, RNF19B, COMMD9, IGLV1-36, RHBDF1, CCDC127, IFT46, ENSG00000231991, TRMT1, RAB11FIP3, TNPO1, KLRC2, ZNF747, ENSG00000261717, MAP3K11, ENSG00000283590, KRR1, RPL36A-HNRNPH2, LINC03050, TIMM23, H3P1,
SNORA24B, ZBTB6, OXCT1, LHX2, ZNF672, LATS2, AP5M1, AL049796.1, ATAD2, ENSG00000272822, ATPAF2, MIR5091, ARHGAP40, ANKRD36B, ARHGEF2-AS1, RESF1, RHOC, SEC24C, UCKL1, MRPS18A, GUCD1, GPSM1, AARS2, CDCA5, ENSG00000269460,
HMOX2, AC025259.1, RBM33, RPS27L, PIK3CA-DT, DAPK3, TSPAN1, SGSM3, AC118553.1, LMO1, ENSG00000276678, UQCC4, PSMF1, RNY1, RNVU1-14, CPNE4, TCTN3, PANK3, YAF2, AZGP1P2, C9, MATCAP1, SPATA20, AL390066.1, MECR,
SIRT1, ZNF585A, EEIG1, AC008667.4, SSBP1, TPM4, ALKBH2, AC005324.5, AL160408.4, TOMM20, OPHN1, TAF5, AC004233.1, ENPP3, UROS, TRADD, AP001062.2, ARF5, ENSG00000223768, RAPGEF2, SH2B1, ZDHHC18, IRF2BPL, SCAF11, DENR,
ENSG00000259060, DACT3, ENSG00000260219, GPBP1L1, ARIH1, CCN1, TRAPPC12, SELENOK, ITGA5, DPF2, ST13, TM9SF3, SPECC1-DT, MTHFD1L, GCLM, AP2S1, MIR449C, LINC02029, MED24, PMEPA1, EIF3L, USP44, FBXO34, PVRIG, RBSN,
ENSG00000197099, ENSG00000258082, B3GALT9, RPL31P24, DCUN1D2, EPHA2, MT-TQ, RPS8, VWA7, AMIGO2, ASS1, GRAMD1B, ALG10, MIR1322, CHD9, PPARD, CASKIN1, FAM81A, DUS1L, ENSG00000223508, RBM15B, FST, WASHC5, C6orf62, AC118754.2,
C1R, FOXJ3, SH3RF2, PIM1, SNRNP200, SNORA14B, DOCK10, EPS8L3, ENSG00000264057, CHCHD5, DAB1, MSH3, AL356488.2, UQCC5, ARMH3, PSMD7-DT, PLS1, TOX-DT, SIN3A, TSTD3, CIAO3, ERMP1, RANBP1, USP48, TIAL1,
ZNF839, TATDN1, RNF31, C19orf38, ENSG00000260274, DSTYK, RALA, IQSEC1, MRPS2, BDP1, TPI1, IDH1, STARD4, CAAP1, ENSG00000258101, MINPP1, ENSG00000272721, LINC02453, GNG2, SPATA24, LINC01823, CRKL, GPR146, UBA1, SYCE2,
CORO1B, ARB2A, SLC39A13, SKIC3, CASP10, LINC01126, LMBRD1, ENSG00000232022, PEX12, MMUT, FKBP11, ATP6V1E2, BRAT1, RPS16, ABCC12, SGSM2, ATP2C1, PAIP1, MXD3, DGCR6L, AC015849.2, KHDRBS3, DDX47, NME1, GGCX,
SUDS3, SPPL2B, MYBBP1A, ENSG00000230438, LRRC49, COG1, LSM11, NYAP1, KIFC1, TMEM170A, GRAMD1A, ENSG00000281348, EXT1, GNPNAT1, HUWE1, PIP5K1C, ENSG00000259251, EFHC1, WFDC3, ENSG00000256982, ENSG00000239523, CDC42SE1, CD300LG, ZNF25-DT, CHRNB4,
EPB41L4B, TRAF6, NDUFAF5, SKI, DHPS, ENSG00000214900, ENSG00000159239, AIPL1, ANKRD39, BMS1P4-AGAP5, TUBA3FP, WASHC4, CPT2, MITD1, WDR25, AL023881.1, UBQLN1, ENSG00000280303, POM121, TCAIM, COQ9, GHET1, RNVU1-15, GAPDH, HAUS8,
AC116036.2, AATBC, TMED1, CYREN, TMEM183A, HAUS5-DT, PRUNE1, SETD2, COG2, ZSCAN29, SLC12A5, TBC1D19, PPP2R2A, STAT3, HOXC10, MFAP5, ANKRD53, ETFA, DCAF8-DT, STAG3L5P, GRIN3B, ENSG00000267110, INO80B, ENSG00000115239, CACNB3,
SAXO3, PPP1R12A, BICD2, SLF2, ZFC3H1, ENSG00000279886, CYB561, RBM19, ENSG00000258404, CUEDC2, GPR17, UBAP1, GAPVD1, OBSCN-AS1, SPTLC1, CASD1, LINC03015, PDXDC1, NEDD8, CC2D1B, FARP2, SH3BP4, SPEF2, H4C3, CCT7,
FNDC3B, PXN, ZNF232, CASC2, RANBP9, RPS27, FIZ1, ABHD2, YTHDF2, GALE, PSME2, GABPB2, DPH1, ENSG00000271853, MARCHF10, TTLL12, GAS5, BTBD1, IZUMO4, PUM3, AC012313.9, HNRNPAB, ARHGEF17, JAGN1, HAUS6,
NFKBIL1, NCBP3, COMMD1, CHMP1B, TIMM29, CTTNBP2, MIR3178, ENSG00000257155, ZNF282, DUSP1, PDXP, FBXO4, RAD51D, ST6GALNAC4, CBLB, NRN1L, PPP1R14B, CDK11A, POLD1, PARP10, AC134682.1, CGN, URM1, ENSG00000220412, FBXO31,
CST9, GABRE, KDM4D, ENSG00000278013, TBC1D22A, WRNIP1, SDCCAG8, ENSG00000245958, PIP5K1A, SELENOM, CLDN14-AS1, ENSG00000243766, EDF1, EIF4A2, RABGAP1L-DT, CFLAR, SF1, FLT3LG, TPST1, TRBV13, AC009309.1, KBTBD11-OT1, HDAC11, POLG-DT, TBX3,
PREB, VANGL1, AP3B1, VIP, RHOA, ZNF37A, LINGO1, COA5, AC008443.4, TARS2, APEX2, MC3R, UBE2H, LRRC71, KIF23-AS1, PALMD, HYI-AS1, NEAT1, POGK, CLPTM1L, JMJD4, IFT22, DTWD2, PNPLA7, VSIR,
AGAP3, LINC02709, SLC35G1, ENSG00000238279, CERT1, TSC22D2, MSL2, AQP5, AQP7, MIR7-3HG, UBE2V1P4, RNF224, EIF3G, STUM, ZNF594-DT, AC073283.2, TDP2, ATF7-NPFF, ZNF263, SDCBP, AC068389.2, FUBP3, LINC02366, COX6C, SPATA12,
JAML, TP53, ARF6, LINC00620, ZDHHC1, LINC00229, ZNF775, ENSG00000243024, ZNF787, DNAH14, FASTKD1, ELK4, ESAM, TTC5, COPZ1, SEPTIN5, MYG1, ENSG00000224086, POLK, ZNF25, LOC105371789, KCTD6, FITM2, NUP88, PHAX,
SRF, KCP, CDC42BPG, NCEH1, TRIP4, ANG, ZNF865, TMEM222, BHLHE40, SUPT5H, TRAJ7, PDGFA-DT, VPS45, RPS11, S100A16, GATC, CNIH3, EIF1AX, MKI67, AC092295.1, ZMPSTE24, LINC00629, MIEN1, TSC2, LIPT2
